Organism: Canis lupus familiaris
Source: Gene Ontology annotations
Aspect: biological process
Evidence codes: IEA electronic annotation

Genes annotated directly (1):
- OPRM1 (opioid receptor mu 1): involved in, IEA

GO term: negative regulation of Wnt protein secretion
Any process that stops, prevents, or reduces the frequency, rate or extent of the controlled release of a Wnt protein from a cell.
Identifier: GO:0061358
Parent terms: is a negative regulation of cell communication; is a negative regulation of signaling; is a negative regulation of protein secretion; is a regulation of Wnt protein secretion
Regulates: negatively regulates Wnt protein secretion
